Organism: Homo sapiens
Source: Harmonizome dataset HMDB Metabolites of Enzymes
Set type: metabolite
Association: protein-metabolite associations by manual literature curation
Measurement: association by literature curation

Genes (34):
- APOA1 (apolipoprotein A1)
- APOA4 (apolipoprotein A4)
- APOA5 (apolipoprotein A5)
- APOB (apolipoprotein B)
- APOC3 (apolipoprotein C3)
- APOE (apolipoprotein E)
- CD36 (CD36 molecule (CD36 blood group))
- CEL (carboxyl ester lipase)
- CES1 (carboxylesterase 1)
- CETP (cholesteryl ester transfer protein)
- CPT1A (carnitine palmitoyltransferase 1A)
- CPT1B (carnitine palmitoyltransferase 1B)
- CPT2 (carnitine palmitoyltransferase 2)
- DGAT1 (diacylglycerol O-acyltransferase 1)
- DGAT2 (diacylglycerol O-acyltransferase 2)
- LIPA (lipase A, lysosomal acid type)
- LIPC (lipase C, hepatic type)
- LIPE (lipase E, hormone sensitive type)
- LIPF (lipase F, gastric type)
- LIPG (lipase G, endothelial type)
- LPL (lipoprotein lipase)
- MGLL (monoglyceride lipase)
- MOGAT1 (monoacylglycerol O-acyltransferase 1)
- MOGAT2 (monoacylglycerol O-acyltransferase 2)
- MOGAT3 (monoacylglycerol O-acyltransferase 3)
- MTTP (microsomal triglyceride transfer protein)
- P4HB (prolyl 4-hydroxylase subunit beta)
- PLB1 (phospholipase B1)
- PNLIP (pancreatic lipase)
- PNLIPRP1 (pancreatic lipase related protein 1)
- PNLIPRP2 (pancreatic lipase related protein 2 (gene/pseudogene))
- PNPLA3 (patatin like domain 3, 1-acylglycerol-3-phosphate O-acyltransferase)
- PNPLA4 (patatin like domain 4, phospholipase and triacylglycerol lipase)
- SLC27A1 (solute carrier family 27 member 1)

Gene set: TG(18:0/20:2n6/18:4(6Z,9Z,12Z,15Z))
Link: http://www.hmdb.ca/metabolites/HMDB45148
